# PMC8003205 F2

Organism: Homo sapiens
Source: Enrichr library PFOCR Pathways 2023
Set type: genes read from a pathway figure of a published paper
Resource: https://pfocr.wikipathways.org/

Genes (9):
A4GALT AHR B4GALT5 KDSR LAPTM4A SLC35A2 TM9SF2 TMEM165 UGCG

Study: PMC8003205
